TG(18:1(9Z)/22:0/20:2n6)
Homo sapiens, Harmonizome dataset HMDB Metabolites of Enzymes

Link: http://www.hmdb.ca/metabolites/HMDB49808
Set type: metabolite
Association: protein-metabolite associations by manual literature curation
Measurement: association by literature curation

Genes (34):
- APOE (apolipoprotein E)
- PLB1 (phospholipase B1)
- MOGAT3 (monoacylglycerol O-acyltransferase 3)
- LPL (lipoprotein lipase)
- PNLIPRP2 (pancreatic lipase related protein 2 (gene/pseudogene))
- PNLIPRP1 (pancreatic lipase related protein 1)
- APOA1 (apolipoprotein A1)
- CES1 (carboxylesterase 1)
- CPT2 (carnitine palmitoyltransferase 2)
- LIPF (lipase F, gastric type)
- PNPLA3 (patatin like domain 3, 1-acylglycerol-3-phosphate O-acyltransferase)
- PNPLA4 (patatin like domain 4, phospholipase and triacylglycerol lipase)
- MTTP (microsomal triglyceride transfer protein)
- PNLIP (pancreatic lipase)
- CD36 (CD36 molecule (CD36 blood group))
- LIPC (lipase C, hepatic type)
- MGLL (monoglyceride lipase)
- CEL (carboxyl ester lipase)
- MOGAT2 (monoacylglycerol O-acyltransferase 2)
- APOA5 (apolipoprotein A5)
- CPT1B (carnitine palmitoyltransferase 1B)
- APOA4 (apolipoprotein A4)
- APOC3 (apolipoprotein C3)
- P4HB (prolyl 4-hydroxylase subunit beta)
- CPT1A (carnitine palmitoyltransferase 1A)
- MOGAT1 (monoacylglycerol O-acyltransferase 1)
- LIPA (lipase A, lysosomal acid type)
- APOB (apolipoprotein B)
- LIPE (lipase E, hormone sensitive type)
- SLC27A1 (solute carrier family 27 member 1)
- DGAT1 (diacylglycerol O-acyltransferase 1)
- LIPG (lipase G, endothelial type)
- CETP (cholesteryl ester transfer protein)
- DGAT2 (diacylglycerol O-acyltransferase 2)
